Organism: Homo sapiens
Source: Human Phenotype Ontology gene annotations

Genes with this phenotype in their diseases (1):
- FGFR2 (fibroblast growth factor receptor 2): LADD syndrome 1 (OMIM:149730)

Phenotype: Absent proximal phalanx of thumb
Absence of the proximal phalanx of the thumb. In contrast to the proximal phalanges of the digits 2-5, the proximal phalanx of the thumb is embryologically equivalent to the middle phalanges of the other digits, whereas the first metacarpal is embryologically of phalangeal origin and as such equivalent to the proximal phalanges of the other digits.
Identifier: HP:0009637
Synonyms: Absent innermost thumb bone; Absent ossification/absent proximal thumb phalanx; Aplasia of the proximal phalanx of the thumb
Parent terms: is a Aplasia/Hypoplasia of the proximal phalanx of the thumb; is a Partial absence of thumb; is a Aplasia of the middle phalanx of the hand
